Disease: transitional cell carcinoma
Species: Rattus norvegicus
Database: Rat Genome Database disease ontology annotations
Description: A carcinoma that derives from transitional epithelial cells.
Identifier: DOID:2671
Synonyms: TCC; transitional carcinoma; transitional cell carcinomas; transitional cell tumor; urothelial carcinoma; urothelial cell carcinoma
Parent terms: is a carcinoma; is a Urologic Neoplasms
Child terms with annotated genes: bladder urothelial carcinoma (6)
Evidence codes: IDA direct assay; IEP expression pattern; ISO sequence orthology

Genes annotated directly (120):
- Dapk1 (death associated protein kinase 1): ISO from CTD PMID:17133271
- Espl1 (extra spindle pole bodies like 1, separase): ISO from CTD PMID:24121792
- Mmp15 (matrix metallopeptidase 15): ISO PMID:9751409
- Casp3 (caspase 3): ISO PMID:18172282
- Apoa1 (apolipoprotein A1): IEP PMID:19399409 | severity, ISO PMID:21496341
- Xpo5 (exportin 5): severity, ISO PMID:22766726
- Ptgs2 (prostaglandin-endoperoxide synthase 2): ISO from CTD PMID:10582676 | disease progression, ISO PMID:18449376
- Crebbp (CREB binding lysine acetyltransferase): ISO from CTD PMID:21822268
- Vdr (vitamin D receptor): ISO from CTD PMID:16080513
- Gpx1 (glutathione peroxidase 1): ISO from CTD PMID:15247771
- Pla2g4a (phospholipase A2 group 4A): IEP PMID:16621493
- Ca9 (carbonic anhydrase 9): disease progression, ISO PMID:15069539
- Smad4 (SMAD family member 4): ISO PMID:16859125
- Erbb4 (erb-b2 receptor tyrosine kinase 4): ISO PMID:14614020; ISO PMID:16469638
- Ep300 (EP300 lysine acetyltransferase): ISO from CTD PMID:21822268
- Rel (REL proto-oncogene, NF-kB subunit): ISO PMID:12452071
- Arid1a (AT-rich interaction domain 1A): ISO from CTD PMID:21822268
- Spink1 (serine peptidase inhibitor, Kazal type 1): disease progression, ISO PMID:15963628
- Braf (B-Raf proto-oncogene, serine/threonine kinase): ISO from OMIA PMID:15112777
- Cdk4 (cyclin-dependent kinase 4): disease progression, ISO PMID:15161057
- Tacc3 (transforming, acidic coiled-coil containing protein 3): ISO from CTD PMID:24121792
- Gstt1 (glutathione S-transferase theta 1): ISO PMID:9111645
- Phb1 (prohibitin 1): disease progression, ISO PMID:17465217
- Tymp (thymidine phosphorylase): ISO PMID:15841086
- Fgf2 (fibroblast growth factor 2): ISO PMID:7549793
- Nat2 (N-acetyltransferase 2): susceptibility, ISO PMID:12402313
- H19 (H19 imprinted maternally expressed transcript): IEP PMID:15378645
- Terc (telomerase RNA component): disease progression, ISO PMID:10570439
- Xrcc1 (X-ray repair cross complementing 1): susceptibility, ISO PMID:18199464
- Erbb2 (erb-b2 receptor tyrosine kinase 2): ISO PMID:14614020 | severity, ISO PMID:17987577
- Ncor1 (nuclear receptor co-repressor 1): ISO from CTD PMID:21822268
- Tfrc (transferrin receptor): disease progression, ISO PMID:9373912
- Sfn (stratifin): disease progression, ISO PMID:16964403
- Ctsb (cathepsin B): ISO PMID:15183956
- Mir145 (microRNA 145): ISO from CTD PMID:30026881
- Timp1 (TIMP metallopeptidase inhibitor 1): ISO PMID:16901349
- Rassf1 (Ras association domain family member 1): ISO PMID:18480993
- Cdk1 (cyclin-dependent kinase 1): severity, ISO PMID:18245534
- Tff1 (trefoil factor 1): ISO PMID:7965392
- Ctsh (cathepsin H): ISO PMID:15183956
- Cdkn1b (cyclin-dependent kinase inhibitor 1B): disease progression, ISO PMID:10886076
- Ogg1 (8-oxoguanine DNA glycosylase): severity, ISO PMID:22110223
- Prom1 (prominin 1): ISO from CTD PMID:32673656
- Mmp2 (matrix metallopeptidase 2): ISO PMID:16901349
- Apaf1 (apoptotic peptidase activating factor 1): ISO from CTD PMID:17133271
- Esr2 (estrogen receptor 2): ISO from CTD PMID:16700038
- Angpt1 (angiopoietin 1): disease progression, ISO PMID:15517881
- Hras (HRas proto-oncogene, GTPase): ISO PMID:19303097; ISO from CTD PMID:3433577
- Brd4 (bromodomain containing 4): disease progression, ISO PMID:25120803
- Ambp (alpha-1-microglobulin/bikunin precursor): ISO from CTD PMID:14644129
- Ctnnb1 (catenin beta 1): disease progression, ISO PMID:16426728; ISO PMID:17363521
- Egfr (epidermal growth factor receptor): ISO PMID:16469638; ISO PMID:3499520
- Fgf1 (fibroblast growth factor 1): disease progression, ISO PMID:7690426
- Cdkn2a (cyclin-dependent kinase inhibitor 2A): disease progression, ISO PMID:16316628
- Apc (APC regulator of WNT signaling pathway): ISO PMID:21599969
- Bsg (basigin): disease progression, ISO PMID:17671123
- Cd9 (CD9 molecule): disease progression, ISO PMID:17393117
- Tp63 (tumor protein p63): ISO PMID:18955789
- Erbb3 (erb-b2 receptor tyrosine kinase 3): ISO PMID:14614020; ISO PMID:16469638
- Msh2 (mutS homolog 2): ISO PMID:22883484
- Pak1 (p21 (RAC1) activated kinase 1): severity, ISO PMID:18167251
- Cdkn2a_v1: disease progression, ISO PMID:16316628
- Chd6 (chromodomain helicase DNA binding protein 6): ISO from CTD PMID:21822268
- Mir205 (microRNA 205): ISO from CTD PMID:25586904
- Fgfr3 (fibroblast growth factor receptor 3): ISO PMID:11314002; ISO from CTD PMID:24121792
- Ifnb1 (interferon beta 1): ISO from CTD PMID:2297754
- Tp53 (tumor protein p53): ISO PMID:18270948; ISO from CTD PMID:22929185
- Mir100 (microRNA 100): ISO from CTD PMID:30026881
- Ccnd2 (cyclin D2): IDA PMID:17017434
- Kmt2c (lysine methyltransferase 2C): ISO from CTD PMID:21822268
- Plau (plasminogen activator, urokinase): ISO from CTD PMID:14644129 | severity, ISO PMID:15191676
- Csf3 (colony stimulating factor 3): ISO from CTD PMID:7525883
- Pabpc1 (poly(A) binding protein, cytoplasmic 1): ISO from CTD PMID:25783786
- Mir532 (microRNA 532): ISO from CTD PMID:30639441
- Anxa1 (annexin A1): severity, IEP PMID:17994624
- Relb (RELB proto-oncogene, NF-kB subunit): ISO PMID:12452071
- Bcl2 (BCL2, apoptosis regulator): ISO PMID:18047955
- Ggh (gamma-glutamyl hydrolase): ISO from CTD PMID:19815704
- Rad50 (RAD50 double strand break repair protein): ISO PMID:16288216
- Kiss1r (KISS1 receptor): severity, ISO PMID:17164231
- Birc5 (baculoviral IAP repeat-containing 5): ISO PMID:17559031; ISO PMID:18172282 | disease progression, ISO PMID:17828507
- Areg (amphiregulin): ISO PMID:16469638
- Mir34b (microRNA 34b): ISO from CTD PMID:30026881
- Cdkn2a_v2: disease progression, ISO PMID:16316628
- Kdr (kinase insert domain receptor): ISO PMID:16515971 | disease progression, ISO PMID:18645275
- Pou5f1 (POU class 5 homeobox 1): ISO PMID:17205510
- Tp73 (tumor protein p73): disease progression, ISO PMID:15492852
- Mir99a (microRNA 99a): ISO from CTD PMID:30026881
- Bcl2l1 (Bcl2-like 1): ISO PMID:18047955
- Cav1 (caveolin 1): disease progression, ISO PMID:16328005
- Hrh2 (histamine receptor H 2): ISO from CTD PMID:6224980
- Kdm6a (lysine demethylase 6A): ISO from CTD PMID:21822268
- Sox2 (SRY-box transcription factor 2): disease progression, ISO PMID:22899292
- Tert (telomerase reverse transcriptase): disease progression, ISO PMID:17961306
- Fas (Fas cell surface death receptor): disease progression, ISO PMID:12470426; ISO PMID:16091761; ISO PMID:16541433
- Mthfr (methylenetetrahydrofolate reductase): susceptibility, ISO PMID:21046286
- Faslg (Fas ligand): disease progression, ISO PMID:12470426; ISO PMID:12651606
- Timp2 (TIMP metallopeptidase inhibitor 2): ISO PMID:16901349
- Cd44 (CD44 molecule): ISO PMID:10022688
- Nras (NRAS proto-oncogene, GTPase): ISO PMID:19303097
- Ctnna1 (catenin alpha 1): ISO PMID:16426728
- Ccnd1 (cyclin D1): IEP PMID:16896691; ISO from CTD PMID:12151359
- Tnf (tumor necrosis factor): ISO from CTD PMID:3361654
- Atm (ATM serine/threonine kinase): ISO from ClinVar PMID:10397742
- Stag2 (STAG2 cohesin complex component): ISO from CTD PMID:24121792
- Cd82 (Cd82 molecule): ISO PMID:17393117
- Mmp14 (matrix metallopeptidase 14): ISO PMID:9751409
- Angpt2 (angiopoietin 2): disease progression, ISO PMID:15705099
- Cbx7 (chromobox 7): severity, ISO PMID:18984978
- Cdkn2b (cyclin-dependent kinase inhibitor 2B): ISO PMID:11720438
- Ptges (prostaglandin E synthase): IEP PMID:16621493; ISO PMID:14499677
- Kras (KRAS proto-oncogene, GTPase): ISO PMID:19303097
- Daxx (death-domain associated protein): ISO PMID:23819605
- Fgfr2 (fibroblast growth factor receptor 2): ISO PMID:9018118
- Kmt2a (lysine methyltransferase 2A): ISO from CTD PMID:21822268
- Cdkn1a (cyclin-dependent kinase inhibitor 1A): ISO from CTD PMID:12151359
- Gstm1 (glutathione S-transferase mu 1): ISO PMID:9111645 | onset, ISO PMID:18199464
- Igfbp3 (insulin-like growth factor binding protein 3): ISO from CTD PMID:21347663 | disease progression, ISO PMID:17541304
- Kiss1 (KiSS-1 metastasis-suppressor): ISO PMID:17164231
- Skp2 (S-phase kinase associated protein 2): disease progression, ISO PMID:15351619

Further genes annotated to more specific terms (3):
Birc7, Ca2, Actl7a
